sFRP2 D17
Homo sapiens, Enrichr library Enrichr Users Contributed Lists 2020

Set type: gene lists contributed by users
Resource: https://maayanlab.cloud/Enrichr

Genes (430):
ABCA12, ABCA6, ABCA9, ACAN, ACAP1, ACTA2, ACTBL2, ACTG2, ADAMTS9, ADRB2, AFG3L1P, ALDH1A1, ALDH4A1, ALKBH2, AMIGO3, ANGPTL7, ANKDD1B, ANKRD35, APOBEC3B, APOBEC3D, APOBEC3F, APOBEC3G, APOBEC3H, APOD, ARHGAP30,
ARHGDIB, ASF1B, ASRGL1, ATAD5, ATP2A3, ATP8A1, AXIN2, B3GALT2, B9D1, BCAM, BCO2, BDH1, BFSP1, BRCA2, BRINP1, BSCL2, BTK, C5, CADPS, CAMK2N1, CARD11, CCDC107, CCDC134, CCDC15, CCDC69,
CCDC7, CCDC77, CCDC88B, CCND2, CD163, CD22, CD36, CD40, CD48, CD74, CD79A, CD86, CDH6, CDHR3, CDKL3, CEMIP, CEP152, CEP72, CFHR1, CFHR2, CHI3L1, CLDN11, CLDN7, CLIC3, CLSPN,
CLSTN2, CMKLR1, CNN1, CNR1, COL4A4, COL9A3, CORO1A, CPNE7, CPNE8, CRISPLD1, CRYAB, CSGALNACT1, CSPG4, CSRP2, CXCR4, CYTIP, DAGLA, DCLK2, DENND1C, DGAT2, DGCR6, DGCR6L, DHRS9, DKK2, DNER,
DOCK2, DOCK8, DOK6, DUSP6, E2F8, EDIL3, EFHD1, EGR1, ELAVL2, ENKD1, EPDR1, EPHA3, EPHA7, EPHB6, EVI2A, EZH2, F11R, FAHD2A, FAHD2B, FAM107B, FAM13C, FAM167A, FAM20A, FAM20C, FANCI,
FBXO2, FBXO27, FCER2, FGR, FHAD1, FIRRE, FLT3LG, FMOD, FNDC1, FOS, FOSB, FOXM1, FREM2, FUT7, GAL3ST3, GALNT15, GATA3, GATM, GFOD1, GINS3, GINS4, GMNC, GNAS-AS1, GNG2, GPC4,
GPM6B, GPR132, GPR137C, GPR55, GPRIN1, GPT, GRAP2, GREM1, GRHL1, GRIA1, GUCA1B, HAPLN1, HAS3, HCN3, HGF, HLA-DQB1, HLA-DQB2, HLA-DRA, HLA-DRB1, HLA-DRB3, HLA-DRB4, HLA-DRB5, HMGA1, HMGA2, HSPB7,
ID2, IDNK, IFI44, IFIH1, IGF2, IGSF10, IKZF1, IKZF3, IL18R1, IL1R2, IL2RB, IL2RG, IL7R, INPP5D, IRF4, IRF5, ISLR, ITGA1, ITGAL, ITGB7, JAKMIP3, JPH2, KALRN, KCND1, KCNIP2,
KCNJ15, KCNJ2, KCNK3, KIF15, KIFC2, KLHL41, LAGE3, LAPTM5, LAT, LCP1, LGR5, LHFPL1, LMNB1, LPAR2, LRRC17, LRRC4, MAB21L2, MALL, MCAM, MCM10, METAP1D, MEX3B, MFNG, MGP, MIR155HG,
MKI67, MMP13, MMP28, MN1, MS4A1, MSX2, MT1X, MT2A, MTUS1, MX1, MX2, MXRA8, MYBL2, MYH11, MYLK, MYO1G, MYRF, NACAD, NCAPG, NCF2, NEBL, NEFH, NEFL, NEFM, NEIL1,
NETO2, NGF, NKAIN2, NKAPL, NLRP1, NOG, NPAS1, NPTX1, NPY2R, NRG1, NTNG1, NUAK1, NUDT14, NUP210, OAS3, OAZ3, PAQR4, PAX5, PCDHB3, PCSK1, PDGFRA, PHEX, PI15, PI16, PIK3AP1,
PKIA, PLCB4, PLCG2, PLEK, PLEKHA6, PLS1, PNMA2, POLA1, PPP1R14A, PPP1R16B, PRG4, PRKCB, PROB1, PSCA, PSRC1, PTAFR, PTGIS, PTPN22, PTPN6, PTPRC, PTPRCAP, PTPRJ, PTPRQ, PTTG1, PTTG2,
PTTG3P, RAB40A, RAB40AL, RAB40B, RAD54L, RAP1GAP2, RASAL3, RASGRP1, RASSF5, RASSF7, RBM24, RCSD1, REC8, RFC4, RGS5, RILP, RIPK3, RMRP, ROGDI, RRAD, RRAGD, RUNX3, RXFP2, SASH3, SBSN,
SCARA5, SCARF1, SCG5, SELL, SEMA3F, SEMA4D, SEMA4G, SEMA6D, SERINC2, SERPINB9, SERPING1, SFMBT2, SFRP4, SH3BGRL2, SHISA9, SIRPB1, SIRPG, SLC12A7, SLC25A35, SLC26A1, SLC35E4, SLC44A3, SLC4A11, SLC4A4, SLC5A10,
SLFN11, SLFN13, SNED1, SNHG20, SNX10, SORL1, SP140, SP140L, SPATA24, SPATA6, SPN, SPON2, SRPX, SSTR1, SSX1, SSX2, SSX2B, SSX3, SSX4, SSX4B, SSX5, SSX6P, SSX7, SSX8P, SSX9P,
ST6GAL2, ST6GALNAC5, ST8SIA1, STEAP4, STK32B, STMN2, SYK, SYNPO, TACO1, TAF4B, TAGLN, TAS2R19, TAS2R20, TAS2R30, TAS2R31, TAS2R33, TAS2R36, TAS2R43, TAS2R45, TAS2R46, TAS2R50, TCF7, TENM4, TGM2, TINAGL1,
TLE6, TLR3, TM4SF20, TMEM102, TMEM198, TMEM240, TNFRSF13B, TNFRSF8, TNFSF13B, TNXA, TNXB, TP73, TRIL, TRIM21, TROAP, TSPAN33, TSPYL5, TTK, UPK1B, VIT, WDFY4, ZC4H2, ZNF334, ZNF354C, ZNF382,
ZNF483, ZNF521, ZNF628, ZNF746, ZWINT
